# Pulmonary Stenosis

Organism: Homo sapiens
Source: DisGeNET, all sources
Class: Disease or Syndrome

Score 0.1 to 0.3 (98):
PTPN11, JAG1, SOS1, NF1, BRAF, ELN, IGFBP7, BMP2, CDC42, CYP24A1, DHCR7, SARDH, BPTF, FBN1, FKTN, GPC4, GATA6, GDF1, GPC3, GTF2I, HRAS, KRAS, LIMK1, LTBP2, SMAD3,
MGP, NDUFB8, NDUFS2, NOTCH1, NOTCH2, NRAS, ENPP1, PMM2, PPP1CB, MAP2K1, MAP2K2, PSMD12, ALDH18A1, RAD21, RAF1, RFC2, RIT1, RPL27, SOS2, STIM1, SURF1, MAP3K7, TBX2, TTN, CLIP2,
ZIC3, SHOC2, LZTR1, USP9X, CDK13, DCHS1, BAZ1B, PIGQ, SMC3, NRXN1, CHST3, GTF2IRD1, SEMA3E, ZEB2, WASHC5, SCO2, FBLN5, PRDM5, POLR3A, B4GALT7, MRAS, TAB2, NDUFAF3, CNTNAP2, TBL2,
ACAD8, CCDC22, EFEMP2, MLXIPL, RAB23, WNT4, TMCO1, BCOR, CHD7, ARHGAP31, STRA6, FAT4, ADAMTS10, TRAF7, RNF135, ZNF469, NEK9, G6PC3, ZNF526, B3GLCT, KANSL1, NEK8, TTN-AS1

Score below 0.1, mostly text-mined (8):
GATA4, ARSD, EPHA2, GALNT1, ROR2, PDK1, STAT3, VWF

UMLS: C1956257
